positive regulation of multicellular organismal process
Canis lupus familiaris, Gene Ontology annotations

Any process that activates or increases the frequency, rate or extent of an organismal process, any of the processes pertinent to the function of an organism above the cellular level; includes the integrated processes of tissues and organs.

Identifier: GO:0051240
Synonyms: up regulation of multicellular organismal process; up-regulation of multicellular organismal process; upregulation of multicellular organismal process
Parent terms: is a positive regulation of biological process; is a regulation of multicellular organismal process
Regulates: positively regulates multicellular organismal process
Child terms with annotated genes: positive regulation of cytokine production (262); positive regulation of tolerance induction (1); positive regulation of glomerular filtration (1); positive regulation of epithelial to mesenchymal transition (31); positive regulation of very-low-density lipoprotein particle remodeling (2); positive regulation of lipoprotein particle clearance (2); positive regulation of muscle hypertrophy (9); positive regulation of muscle adaptation (3); positive regulation of nervous system process (9); positive regulation of heat generation (2); positive regulation of gonadotropin secretion (2); positive regulation of mammary gland epithelial cell proliferation (3); positive regulation of leukotriene production involved in inflammatory response (1); positive regulation of multicellular organism growth (7); positive regulation of embryonic development (7); positive regulation of hair cycle (1); positive regulation of keratinocyte differentiation (13); positive regulation of ossification (23); positive regulation of bone resorption (11); positive regulation of vasoconstriction (13); positive regulation of muscle contraction (18); positive regulation of organ growth (12); positive regulation of behavior (9); positive regulation of muscle organ development (10); positive regulation of coagulation (17); positive regulation of cell activation (180); positive regulation of corticotropin secretion (4); positive regulation of hair follicle development (6); positive regulation of nervous system development (99); positive regulation of respiratory burst involved in inflammatory response (1); positive regulation of ovulation (2); positive regulation of digestive system process (5); positive regulation of cartilage development (10); positive regulation of branching involved in lung morphogenesis (1); positive regulation of cardiac endothelial to mesenchymal transition (1); positive regulation of adiponectin secretion (1); positive regulation of mucus secretion (2); positive regulation of hepatocyte differentiation (1); positive regulation of high-density lipoprotein particle assembly (1); positive regulation of kidney development (3); positive regulation of branching involved in ureteric bud morphogenesis (11); positive regulation of animal organ morphogenesis (10); positive regulation of cold-induced thermogenesis (59); positive regulation of transport across blood-brain barrier (1); positive regulation of amyloid-beta clearance (2); positive regulation of relaxation of muscle (1); positive regulation of trophoblast cell migration (3); positive regulation of lung ciliated cell differentiation (2); positive regulation of stem cell population maintenance (6); positive regulation of sperm capacitation (2); positive regulation of bone development (1); positive regulation of fear response (2); positive regulation of lactation (1); positive regulation of blood circulation (13); positive regulation of histamine secretion by mast cell (2); positive regulation of hemopoiesis (75); positive regulation of respiratory gaseous exchange (2); positive regulation of vasculature development (80); positive regulation of adipose tissue development (5); positive regulation of cardiac ventricle development (1)
Aspect: biological process
Further genes annotated only to more specific terms: 782
Evidence codes: IEA electronic annotation

Genes annotated directly: involved in, IEA (30):
AGER, BMP10, BMP2, BMP7, CCN1, CCN3, CD4, CD40, DRD2, EMILIN2, EPHB2, EREG, IL33, IL34, IL6, IRF4, ISG15, KDM1A, KLRK1, LCK, LIF, MALT1, NOTCH2, NOTCH3, PIK3CD,
RUNX1, STAT3, TEK, TRADD, ZBTB16
